Gene list: C2orf44
Species: Homo sapiens
Database: Enrichr library BioPlex 2017
Set type: proteins that physically interact with the named protein or belong to its complex
Resource: http://bioplex.hms.harvard.edu/

Genes (15):
ADAMTSL1, C1QTNF2, CTBP1, EMILIN1, FKBP6, GNA15, GNL1, HIF1AN, HTRA4, INSYN2A, PAPSS1, RUVBL1, RUVBL2, SPATA1, ZNF408
